Gene list: GOMF_LIPOPOLYSACCHARIDE_IMMUNE_RECEPTOR_ACTIVITY
Species: Homo sapiens
Database: MSigDB 2026.2.Hs, GO molecular function
Description: lipopolysaccharide immune receptor activity
Exact source: GO:0001875

Members (9):
- LY96 (lymphocyte antigen 96)
- SCARB1 (scavenger receptor class B member 1)
- CD180 (CD180 molecule)
- PTAFR (platelet activating factor receptor)
- TLR1 (toll like receptor 1)
- CD14 (CD14 molecule)
- TLR4 (toll like receptor 4)
- TLR2 (toll like receptor 2)
- TLR6 (toll like receptor 6)
